# NAD+-protein-C-terminal glycine ADP-ribosyltransferase activity

Organism: Sus scrofa
Source: Gene Ontology annotations
Aspect: molecular function
Evidence codes: IEA electronic annotation

Catalysis of the reaction: [protein]-C-terminal glycine + NAD+ = [protein]-C-terminal O-(ADP-D-ribosyl)-glycine + nicotinamide.

Genes annotated directly (1):
- PARP9 (poly(ADP-ribose) polymerase family member 9): enables, IEA

Identifier: GO:0140802
Parent terms: is a NAD+-protein mono-ADP-ribosyltransferase activity
